# Urinary Tract Infections

Organism: Homo sapiens
Source: Harmonizome dataset HuGE Navigator Gene-Phenotype Associations
Set type: phenotype
Association: gene-phenotype associations by automated GWAS curation
Measurement: genetic association by text-mining

Genes (34):
ACE AGT AGTR1 AGTR2 CD14 CXCL8 CXCR1 CYP2D6 FCGR3A FCGR3B HSPA1B ICAM1 IL6 LTA LY96 MYD88 PECAM1 SELE SERPINE1 SFTPA1 SFTPA2 TGFB1 TICAM1 TICAM2 TIRAP
TLR1 TLR2 TLR4 TLR5 TLR6 TNF UPK1B VDR VEGFA
